CDK1 (cyclin dependent kinase 1)
Homo sapiens, KEA3, GTEx.coexp library

Content: genes co-expressed with the kinase across GTEx samples

Co-expressed genes (300):
ACTL6A, ACTR3, ALG10, ALYREF, ANAPC1, ARHGAP11A, ASF1B, ASPM, ATAD2, ATAD5, AURKA, AURKB, BCL2L12, BFSP2, BIRC5, BOLA2, BORA, BRCA1, BRCA2, BRIP1, BUB1, BUB1B, BUB3, C1QBP, C4orf46,
C5orf34, CBX3, CCDC138, CCDC18, CCNA2, CCNB1, CCNB2, CCNF, CCT8, CD70, CDC20, CDC23, CDC25A, CDC25C, CDC45, CDC6, CDCA2, CDCA3, CDCA4, CDCA5, CDCA7, CDCA8, CDT1, CENPA, CENPE,
CENPF, CENPH, CENPI, CENPK, CENPL, CENPM, CENPW, CEP128, CEP152, CEP55, CHAF1A, CHEK1, CIP2A, CKAP2, CKAP2L, CKS1B, CKS2, CLSPN, CPSF3, CSTF2, CSTF3-DT, DARS2, DDIAS, DEPDC1, DEPDC1-AS1,
DEPDC1B, DEPDC4, DHFR, DIAPH3, DKC1, DLGAP5, DNA2, DNMT1, DSCC1, DSN1, DTL, DTYMK, E2F1, E2F7, ECT2, EED, EME1, EML2-AS1, ENO1, ERCC6L, ESCO2, EXO1, EXOSC3, EXOSC9, EZH2,
FAM111B, FANCA, FANCB, FANCD2, FANCI, FBXO43, FBXO5, FEN1, FIGNL1, FIRRM, FOXM1, GEN1, GINS1, GINS2, GINS4, GSTCD, GTSE1, H2AX, H2AZ1, HASPIN, HAUS1, HAUS8, HELLS, HJURP, HMGA1,
HMGB2, HMMR, IGF2BP3, IKZF2, INCENP, IQGAP3, IRF4, ITGA4, KIF11, KIF14, KIF15, KIF18A, KIF18B, KIF20A, KIF20B, KIF23, KIF4A, KIFC1, KNL1, KNTC1, KPNB1, LDHA, LINC01572, LINC01775, LMNB1,
LMNB2, LPXN, MAD2L1, MASTL, MCM10, MCM2, MCM3, MCM4, MCM5, MCM6, MCM8, MELK, MIS18A, MIS18BP1, MKI67, MMS22L, MND1, MTFR2, MYBL2, NCAPD2, NCAPG, NCAPG2, NCAPH, NDC1, NDC80,
NEIL3, NIPA2, NPM1, NPM3, NRAS, NSD2, NUF2, NUP205, NUP37, NUSAP1, OIP5, ORC1, ORC6, PA2G4, PAICS, PARPBP, PBK, PCLAF, PCNA, PGAM1, PGK1, PI4K2B, PIF1, PIMREG, PLK1,
PLK4, POC1A, POLA2, POLD1, POLE2, POLH, POLQ, POP1, PPAT, PPIH, PRC1, PRIM1, PRKDC, PRR11, PTTG1, RACGAP1, RAD18, RAD51, RAD51AP1, RAD54B, RAD54L, RAN, RANBP1, RBL1, RCC1,
RFC3, RFC4, RFC5, RFWD3, RHNO1, RMI2, RNASEH2A, RPA3, RPL22L1, RRM1, RRM2, RUMY1, RUMY2, RUMY4, RUVBL1, SAAL1, SASS6, SCARNA22, SGO1, SGO2, SHCBP1, SKA1, SKA3, SLX4IP, SMC2,
SMC4, SNHG3, SNORD17, SNRPD1, SNRPE, SNRPF, SPC24, SPC25, SPDL1, STIL, SUZ12, TCF19, TDP1, TEDC2, TFDP1, TICRR, TIMELESS, TIPIN, TK1, TMA16, TMPO, TONSL, TOP2A, TOPBP1, TPX2,
TRAIP, TRIM59, TRIP13, TROAP, TTF2, TTK, TUBB, TYMS, UBE2C, UBE2T, UBL7-DT, VRK1, WDHD1, WDR76, XRCC2, XRCC5, ZGRF1, ZNF215, ZNF367, ZNF492, ZNF695, ZNF724, ZNF726, ZWILCH, ZWINT
